Transcription factor: Klrg1 (killer cell lectin-like receptor subfamily G, member 1)
Species: Mus musculus
Database: TFLink, small-scale evidence

Targets (10):
- G6pc2 (glucose-6-phosphatase, catalytic, 2): inferred by curator [TRRUST]; PMID 18753309, 29087512
- Glp1r (glucagon-like peptide 1 receptor): inferred by curator [TRRUST]; PMID 17149590, 29087512
- Ins2 (insulin II): inferred by curator [TRRUST]; PMID 21830322, 16461554, 29087512
- Nfe2l1 (nuclear factor, erythroid derived 2,-like 1): inferred by curator [TRRUST]; PMID 29087512, 11025215
- Nkx6-1 (NK6 homeobox 1): inferred by curator [TRRUST]; PMID 17149590, 29087512
- Nrf1 (nuclear respiratory factor 1): inferred by curator [TRRUST]; PMID 29087512, 11025215
- Pcsk1 (proprotein convertase subtilisin/kexin type 1): inferred by curator [TRRUST]; PMID 17149590, 29087512
- Pcx (pyruvate carboxylase): inferred by curator [TRRUST]; PMID 17149590, 29087512
- Pdx1 (pancreatic and duodenal homeobox 1): inferred by curator [TRRUST]; PMID 17149590, 29087512, 12551916, 18522939
- Slc2a2 (solute carrier family 2 (facilitated glucose transporter), member 2): inferred by curator [TRRUST]; PMID 17149590, 29087512
